Organism: Danio rerio
Source: ZFIN single-gene phenotypes, by affected structure or process
Aspect: biological process

Genes whose perturbation gives this phenotype (4):
- hsp90aa1.1 (heat shock protein 90 alpha family class A member 1, tandem duplicate 1): (disrupted) WT + MO5-hsp90aa1.1 ZDB-PUB-080209-1; (disrupted) WT + MO4-hsp90aa1.1 ZDB-PUB-080209-1
- mylk3 (myosin light chain kinase 3): (disrupted) WT + MO1-mylk3 ZDB-PUB-070924-8
- smyd1b (SET and MYND domain containing 1b): (disrupted) smyd1b<zf340/zf340> ZDB-PUB-110823-10; (disrupted) smyd1b<tm123a/tm123a> ZDB-PUB-151107-1
- cbfb (core-binding factor subunit beta): (disrupted) AB/TU + MO2-cbfb ZDB-PUB-100719-23

Phenotype: sarcomerogenesis
The process in which sarcomeres are added in series within a fiber.
Identifier: GO:0048769
Synonyms: myofibril production
Parent terms: is a actomyosin structure organization; part of myofibril assembly
